Organism: Mus musculus
Source: Gene Ontology annotations
Aspect: molecular function
Evidence codes: IBA biological aspect of ancestor; IEA electronic annotation; ISO sequence orthology

Genes annotated directly (2):
- Rtcb (RNA 2',3'-cyclic phosphate and 5'-OH ligase): contributes to, IEA; ISO
- Zbtb8os (zinc finger and BTB domain containing 8 opposite strand): contributes to, IBA; ISO | enables, ISO

GO term: protein guanylyltransferase activity
Catalysis of the reaction: GTP + protein = diphosphate + guanylyl-protein; mediates the addition of an guanylyl (guanosine 5'-monophosphate; GMP group) to specific residues of target proteins.
Identifier: GO:0044600
Parent terms: is a guanylyltransferase activity
